Organism: Drosophila melanogaster
Source: FlyBase gene groups

Members (2):
- GstZ1 (Glutathione S transferase Z1)
- GstZ2 (Glutathione S transferase Z2)

Gene group: Maleylacetoacetate isomerases (MALI)
Identifier: FBgg0000817
Parent terms: subgroup of Cis-trans isomerases (CTI)
